Organism: Caenorhabditis elegans
Source: Gene Ontology annotations
Aspect: molecular function
Evidence codes: IEA electronic annotation

Genes annotated directly (2):
- K07E3.4: enables, IEA
- dao-3 (C-1-tetrahydrofolate synthase, cytoplasmic): enables, IEA

GO term: formate-tetrahydrofolate ligase activity
Catalysis of the reaction: ATP + formate + tetrahydrofolate = ADP + phosphate + 10-formyltetrahydrofolate.
Identifier: GO:0004329
Synonyms: 10-formyl-THF synthetase activity
Parent terms: is a ligase activity, forming carbon-nitrogen bonds
